Organism: Sus scrofa
Source: Gene Ontology annotations
Aspect: molecular function
Evidence codes: IEA electronic annotation

Genes annotated directly (1):
- MFSD6 (major facilitator superfamily domain containing 6): enables, IEA

Further genes annotated to more specific terms (19):
LOC100525227, LOC100624191, LOC100522225, LOC100622460, I3LPG1, I3LCM1, LOC100517285, I3LD26, LOC100521529, F1RNG5, A0A287B4M8, A0A287BRI2, KLRD1, A0A5G2QE87, PIGE-108A11.3, CTSH, A0A8W4F8F6, LOC100511639, A0A5G2QUX3

GO term: MHC class I receptor activity
Combining with an MHC class I protein complex to initiate a change in cellular activity. Class I here refers to classical class I molecules.
Identifier: GO:0032393
Parent terms: is a transmembrane signaling receptor activity; is a immune receptor activity
Child terms with annotated genes: inhibitory MHC class I receptor activity (17); activating MHC class I receptor activity (2)
